GO term: photosynthesis, light reaction
Species: Arabidopsis thaliana
Database: Gene Ontology annotations
Description: The light reactions of photosynthesis, which take place in photosystems II and I. Light energy is harvested and used to power the transfer of electrons among a series of electron donors and acceptors. The final electron acceptor is NADP+, which is reduced to NADPH. NADPH generated from light reactions is used in sugar synthesis in dark reactions. Light reactions also generate a proton motive force across the thylakoid membrane, and the proton gradient is used to synthesize ATP. There are two chemical reactions involved in the light reactions: water oxidation in photosystem II, and NADP reduction in photosystem I.
Identifier: GO:0019684
Parent terms: is a generation of precursor metabolites and energy; part of photosynthesis
Child terms with annotated genes: photosynthesis, light harvesting (39); photosynthetic electron transport chain (47); photosystem II assembly (31); photosystem I assembly (30)
Aspect: biological process
Evidence codes: IBA biological aspect of ancestor; IDA direct assay; IEA electronic annotation; IMP mutant phenotype; ISS sequence or structural similarity; TAS traceable author statement

Genes annotated directly (8):
- AT2G45870 (Bestrophin-like protein): involved in, IBA
- AT3G61320 (Bestrophin-like protein): acts upstream of or within, IMP PMID:27216227 | involved in, IBA
- AT3G09490 (Tetratricopeptide repeat (TPR)-like superfamily protein): acts upstream of or within, TAS PMID:11719511
- PnsL3 (PsbQ-like 1): acts upstream of or within, TAS PMID:11719511
- PSBP-1 (photosystem II subunit P-1): acts upstream of or within, TAS PMID:9039496
- PSBO1 (PS II oxygen-evolving complex 1): acts upstream of or within, IDA PMID:7948862
- PSBO2 (photosystem II subunit O-2): acts upstream of or within, ISS PMID:12123820
- CRR1 (Dihydrodipicolinate reductase, bacterial/plant): acts upstream of or within, IMP PMID:17727612

Genes annotated directly: involved in, IEA (17):
FTSH1, ndhA, ndhB, ndhC, ndhE, ndhH, ndhI, ndhJ, ndhK, psbA, psbB, psbC, psbD, psbE, psbF, psbM, VAR1

Further genes annotated to more specific terms (124):
ABC4, ACDO1, APE1, AT1G22700, AT1G54500, AT1G64150, AT1G71500, AT1G76450, AT1G76570, AT1G77090, AT1G78995, AT2G28605, AT2G34910, AT3G05410, AT3G22690, AT3G46610, AT3G56010, AT3G60370, AT3G63540, AT4G02530, AT4G20190, AT4G37230, AT5G28450, AT5G35100, AT5G44660,
AT5G59400, ATAB2, ATPC1, ATPD, CAB1, CAB2, CAB3, CEST, CPFTSY, CRR3, CYP38, DEG1, DEG2, DEG5, DEG8, EDA3, EGY1, ENH1, FED A, FNR1, FRO7, HCEF1, HCF136, HCF173, HCF243,
HCF244, LHB1B1, LHB1B2, LHCA1, LHCA2, LHCA3, LHCA4, Lhca5, Lhca6, LHCB2.1, LHCB2.2, LHCB2.3, LHCB3, LHCB4.1, LHCB4.2, LHCB4.3, LHCB5, LHCB6, LPA1, LPA19, LQY1, LTO1, NDF5, NdhL, NdhS,
NFU3, OHP, OHP2, OTP51, PAA1, PAA2, PAM68, PDE329, petA, PETC, petD, PGP1, PGR5, PGR5-LIKE A, PGR7, PGRL1B, PnsB1, PnsB2, PnsB3, PnsB4, PnsL1, PnsL2, PPD1, PPD5, PPD6,
PPL1, PQL3, psaC, PSAG, PSAK, PSAO, PSB27, PSB29, PSBQ-2, PSBQA, PSBR, PSI-P, PTAC3, RSH4, SEP2, SIGE, TAAC, TAP38, TLP18.3, TROL, VAR2, ycf3, ycf4, ZKT
